# Serum dimethylarginine levels (asymmetric)

Organism: Homo sapiens
Source: Harmonizome dataset GWAS Catalog SNP-Phenotype Associations
Set type: phenotype
Association: gene-phenotype associations by manual GWAS curation
Measurement: genetic association by data aggregation from genome-wide association and other genetic association studies

Genes (11):
DDAH1 AGXT2 PEBP4 CISD2 RNF103-CHMP3 CACNA2D1 ZNF536 TMEM26 PYGB OFCC1 CAMK1D

Link: https://www.ebi.ac.uk/gwas/search?query=Serum dimethylarginine levels (asymmetric)
